# RHOH GTPase cycle

Organism: Homo sapiens
Source: Harmonizome dataset Reactome Pathways 2024
Set type: pathway
Association: protein-pathway associations from curated pathways
Measurement: association by literature curation

Genes (37):
- LAMTOR1 (late endosomal/lysosomal adaptor, MAPK and MTOR activator 1)
- JUP (junction plakoglobin)
- TUBA1B (tubulin alpha 1b)
- STOM (stomatin)
- SLC1A5 (solute carrier family 1 member 5)
- FAM91A1 (family with sequence similarity 91 member A1)
- PAK6 (p21 (RAC1) activated kinase 6)
- PAK1 (p21 (RAC1) activated kinase 1)
- ZAP70 (zeta chain of T cell receptor associated protein kinase 70)
- CSK (C-terminal Src kinase)
- VCP (valosin containing protein)
- MTR (5-methyltetrahydrofolate-homocysteine methyltransferase)
- PAK5 (p21 (RAC1) activated kinase 5)
- OSBPL11 (oxysterol binding protein like 11)
- ARHGDIB (Rho GDP dissociation inhibitor beta)
- UACA (uveal autoantigen with coiled-coil domains and ankyrin repeats)
- RAB7A (RAB7A, member RAS oncogene family)
- NSFL1C (NSFL1 cofactor)
- ROCK2 (Rho associated coiled-coil containing protein kinase 2)
- SLC4A7 (solute carrier family 4 member 7)
- VANGL1 (VANGL planar cell polarity protein 1)
- CAV1 (caveolin 1)
- DBT (dihydrolipoamide branched chain transacylase E2)
- TFRC (transferrin receptor)
- VAMP3 (vesicle associated membrane protein 3)
- TMEM59 (transmembrane protein 59)
- RALGAPA1 (Ral GTPase activating protein catalytic subunit alpha 1)
- LCK (LCK proto-oncogene, Src family tyrosine kinase)
- DBN1 (drebrin 1)
- PAK2 (p21 (RAC1) activated kinase 2)
- ARHGDIA (Rho GDP dissociation inhibitor alpha)
- RHOH (ras homolog family member H)
- PAK4 (p21 (RAC1) activated kinase 4)
- WDR11 (WD repeat domain 11)
- ROCK1 (Rho associated coiled-coil containing protein kinase 1)
- NIPSNAP2 (nipsnap homolog 2)
- ARHGDIG (Rho GDP dissociation inhibitor gamma)

Link: https://reactome.org/PathwayBrowser/#/R-HSA-9013407
